chitin deposition: normal
Candida albicans SC5314, Candida Genome Database phenotype annotations

The pattern of chitin deposition in the cell wall.

Genes whose perturbation gives this phenotype (2):
- CHS2 (chitin synthase I): null, homozygous diploid, classical genetics, in yeast-form cells PMID:8016141
- CHS8 (Chs8p): null, homozygous diploid, classical genetics, in yeast-form cells and hyphae PMID:14516767
